Organism: Homo sapiens
Source: Enrichr library Virus-Host PPI P-HIPSTer 2020
Set type: human proteins that interact, or are predicted to interact, with a virus or viral protein
Resource: http://phipster.org/

Genes (39):
- AHCY (adenosylhomocysteinase)
- APP (amyloid beta precursor protein)
- ARHGEF4 (Rho guanine nucleotide exchange factor 4)
- ATM (ATM serine/threonine kinase)
- B2M (beta-2-microglobulin)
- BAG3 (BAG cochaperone 3)
- BRCA1 (BRCA1 DNA repair associated)
- BTLA (B and T lymphocyte associated)
- CD40LG (CD40 ligand)
- CD70 (CD70 molecule)
- CD8A (CD8 subunit alpha)
- DHX9 (DExH-box helicase 9)
- ELAVL1 (ELAV like RNA binding protein 1)
- ESR1 (estrogen receptor 1)
- EXO1 (exonuclease 1)
- FASLG (Fas ligand)
- FEN1 (flap structure-specific endonuclease 1)
- FN1 (fibronectin 1)
- GRB2 (growth factor receptor bound protein 2)
- NPM1 (nucleophosmin 1)
- PAICS (phosphoribosylaminoimidazole carboxylase and phosphoribosylaminoimidazolesuccinocarboxamide synthase)
- PCNA (proliferating cell nuclear antigen)
- RB1 (RB transcriptional corepressor 1)
- RBL1 (RB transcriptional corepressor like 1)
- RBL2 (RB transcriptional corepressor like 2)
- SFN (stratifin)
- SKP1 (S-phase kinase associated protein 1)
- SRC (SRC proto-oncogene, non-receptor tyrosine kinase)
- STAT1 (signal transducer and activator of transcription 1)
- STAT3 (signal transducer and activator of transcription 3)
- TERF1 (telomeric repeat binding factor 1)
- TERF2 (telomeric repeat binding factor 2)
- TNFSF11 (TNF superfamily member 11)
- YWHAB (tyrosine 3-monooxygenase/tryptophan 5-monooxygenase activation protein beta)
- YWHAE (tyrosine 3-monooxygenase/tryptophan 5-monooxygenase activation protein epsilon)
- YWHAG (tyrosine 3-monooxygenase/tryptophan 5-monooxygenase activation protein gamma)
- YWHAH (tyrosine 3-monooxygenase/tryptophan 5-monooxygenase activation protein eta)
- YWHAQ (tyrosine 3-monooxygenase/tryptophan 5-monooxygenase activation protein theta)
- YWHAZ (tyrosine 3-monooxygenase/tryptophan 5-monooxygenase activation protein zeta)

Gene list: Ectromelia virus ERPV hypothetical protein
